GO term: WW domain binding
Species: Sus scrofa
Database: Gene Ontology annotations
Description: Binding to a WW domain of a protein, a small module composed of 40 amino acids and plays a role in mediating protein-protein interactions via proline-rich regions.
Identifier: GO:0050699
Parent terms: is a protein domain specific binding
Aspect: molecular function
Evidence codes: IEA electronic annotation

Genes annotated directly: enables, IEA (14):
CDC25C, ENTREP3, KIF20B, NDFIP2, NFE2, PRRG4, RAPGEF2, SCNN1A, SCNN1B, SCNN1G, TP63, TRAF4, TREX1, WBP1
